positive regulation of canonical NF-kappaB signal transduction
Danio rerio, Gene Ontology annotations

Any process that activates or increases the frequency, rate or extent of a canonical NF-kappaB signaling cascade.

Identifier: GO:0043123
Synonyms: activation of I-kappaB kinase/NF-kappaB cascade; positive regulation of I-kappaB kinase/NF-kappaB cascade; positive regulation of I-kappaB kinase/NF-kappaB signaling; up regulation of I-kappaB kinase/NF-kappaB cascade; up-regulation of I-kappaB kinase/NF-kappaB cascade; upregulation of I-kappaB kinase/NF-kappaB cascade
Parent terms: is a regulation of canonical NF-kappaB signal transduction; is a positive regulation of intracellular signal transduction
Regulates: positively regulates canonical NF-kappaB signal transduction
Aspect: biological process
Evidence codes: IBA biological aspect of ancestor; IDA direct assay; IEA electronic annotation; ISS sequence or structural similarity

Genes annotated directly (5):
- ikbkg (inhibitor of nuclear factor kappa B kinase regulatory subunit gamma): acts upstream of or within, IDA PMID:16051172 | involved in, IBA
- map3k7 (mitogen-activated protein kinase kinase kinase 7): involved in, IBA; IEA
- shrprbck1r (sharpin and rbck1 related): involved in, ISS; IBA
- tab2 (TGF-beta activated kinase 1 (MAP3K7) binding protein 2): involved in, ISS; IBA
- traf2b (Tnf receptor-associated factor 2b): involved in, IBA; IEA

Genes annotated directly: involved in, IEA (9):
edar, irak1bp1, lurap1l, mtdhb, myd88, tifa, tnfrsf19, tradd, traf2a

Genes annotated directly: involved in, ISS (4):
brd4 gapdh prkcbb terf2ip

Genes annotated directly: involved in, IBA (15):
ror1, chuk, card9, tnfb, tirap, trim62.1, si:ch211-158d24.4, irak3, sharpin, traf3ip2l, nod1, irak1, akap13b, ikbkb, card14
